Organism: Mus musculus
Source: MSigDB 2026.2.Mm, Mammalian Phenotype Ontology

Members (9):
Bmi1, Brip1, Cpeb1, Gas2, Mks1, Psmc3ip, Rspo1, Smpd3, Tmprss6

Set: MP_ABNORMAL_OVARY_DEVELOPMENT
abnormal morphogenesis of the ovarian follicle for the production of female germ cells or the endocrine cells for the production of estrogen and progesterone
Exact source: MP:0003582
